Organism: Caenorhabditis elegans
Source: WormEnrichr library Coexpression Predicted GO Biological Process 2018
Set type: genes predicted for the term from their co-expression with genes already linked to it

Genes (134):
- camt-1 (Calmodulin-binding transcription activator homolog 1)
- egl-10 (Regulator of G-protein signaling egl-10)
- unc-96 (CRE-UNC-96 protein)
- plc-1 (1-phosphatidylinositol 4,5-bisphosphate phosphodiesterase epsilon-1;Phosphoinositide phospholipase C)
- unc-44 (AO66 ankyrin;Ankyrin-2;Trans-sialidase;UNC-44;ZU5 domain-containing protein)
- ace-2 (Carboxylic ester hydrolase)
- unc-53 (Adapter protein unc-53;Calponin-homology (CH) domain-containing protein)
- gap-1 (C2 domain-containing protein;GTPase Activating Protein family;Ras GTPase-activating protein gap-1)
- tpa-1 (Protein kinase C-like 1)
- plx-2 (Plexin-2)
- gar-3 (Muscarinic acetylcholine receptor gar-3)
- fut-8 (Alpha-(1,6)-fucosyltransferase)
- hlh-11 (Helix-loop-helix protein 11)
- ccch-1 (C3H1-type domain-containing protein)
- unc-89 (Muscle M-line assembly protein unc-89)
- cca-1 (Voltage-dependent T-type calcium channel subunit alpha)
- unc-80 (Protein unc-80)
- deb-1 (Vinculin)
- sem-4 (Spalt-like protein sem-4)
- trak-1 (HAP1 N-terminal domain-containing protein)
- lin-59 (putative histone-lysine N-methyltransferase lin-59)
- vhp-1 (Tyrosine-protein phosphatase vhp-1;protein-tyrosine-phosphatase)
- ist-1 (IRS-type PTB domain-containing protein)
- gtl-1 (TRPM SLOG domain-containing protein)
- kin-2 (cAMP-dependent protein kinase regulatory subunit)
- sma-10 (Leucine-rich repeats and immunoglobulin-like domains protein sma-10)
- lat-2 (Latrophilin-like protein LAT-2)
- unc-43 (Calcium/calmodulin-dependent protein kinase II association-domain domain-containing protein;Calcium/calmodulin-dependent protein kinase type II)
- tni-4 (Troponin I 4)
- lin-18 (Inactive tyrosine-protein kinase RYK)
- ipp-5 (inositol-polyphosphate 5-phosphatase;putative type I inositol 1,4,5-trisphosphate 5-phosphatase)
- unc-70 (Spectrin beta chain)
- mlk-1 (Mitogen-activated protein kinase kinase kinase mlk-1)
- Y70G10A.3 (Solute carrier organic anion transporter family member)
- eps-8 (SAM domain-containing protein;SH3 domain-containing protein)
- pat-2 (Integrin alpha pat-2)
- lin-14 (Protein lin-14)
- ckr-2 (G-protein coupled receptors family 1 profile domain-containing protein)
- F43B10.1 (EF-hand domain-containing protein)
- unc-103 (Cyclic nucleotide-binding domain-containing protein;Potassium voltage-gated channel unc-103)
- egl-44 (TEA domain-containing protein;Transcription enhancer factor-like protein egl-44)
- acy-1 (adenylate cyclase)
- lfe-2 (Inositol-trisphosphate 3-kinase homolog)
- egl-15 (Myoblast growth factor receptor egl-15;receptor protein-tyrosine kinase)
- pdfr-1 (Calcitonin receptor-like protein 1)
- mrp-1 (ABC-type glutathione-S-conjugate transporter)
- slo-2 (RCK N-terminal domain-containing protein)
- unc-49 (Gamma-aminobutyric acid receptor subunit beta;Neur_chan_memb domain-containing protein;Neurotransmitter-gated ion-channel ligand-binding domain-containing protein;Neurotransmitter-gated ion-channel transmembrane domain-containing protein;uncharacterized protein)
- dyc-1 (Dystrophin-like protein 1)
- mgl-2 (G-protein coupled receptors family 3 profile domain-containing protein)
- tom-1 (Lethal giant larvae homologue 2 domain-containing protein;V-SNARE coiled-coil homology domain-containing protein)
- snf-3 (Sodium- and chloride-dependent betaine transporter)
- gid-2 (RING-Gid-type domain-containing protein)
- dep-1 (Receptor-type tyrosine-protein phosphatase dep-1)
- nlg-1 (Carboxylesterase type B domain-containing protein;Neuroligin-1)
- unc-73 (CRAL-TRIO domain-containing protein;DH domain-containing protein;Rho guanine nucleotide exchange factor 26;Triple functional domain protein)
- snf-11 (Transporter)
- hif-1 (Hypoxia-inducible factor 1;PAS domain-containing protein)
- ace-1 (Acetylcholinesterase 1)
- C04E12.4 (PAW domain-containing protein)
- unc-14 (RUN domain-containing protein)
- unc-13 (Phorbol ester/diacylglycerol-binding protein unc-13;Protein kinase C)
- pat-12 (Protein pat-12)
- kcc-2 (K+/Cl-Cotransporter)
- let-756 (Protein let-756)
- acy-3 (adenylate cyclase)
- unc-82 (Protein kinase domain-containing protein)
- unc-36 (Voltage-dependent calcium channel unc-36)
- pde-4 (Phosphodiesterase;putative 3',5'-cyclic-AMP phosphodiesterase pde-4)
- jph-1 (Junctophilin-1)
- exc-7 (RRM domain-containing protein)
- gcy-28 (Receptor-type guanylate cyclase gcy-28)
- rpm-1 (E3 ubiquitin-protein ligase rpm-1)
- atgp-1 (Aamy domain-containing protein;alpha-glucosidase)
- unc-68 (Ryanodine receptor)
- twk-8 (Potassium channel domain-containing protein)
- Y42A5A.1 (Aminopeptidase)
- bar-1 (Beta-catenin/armadillo-related protein 1)
- nhl-1 (RING finger protein nhl-1;RING-type domain-containing protein)
- bug-1 (EGF-like domain-containing protein)
- vha-5 (V-type proton ATPase 116 kDa subunit a 2)
- kgb-1 (GLH-binding kinase 1)
- pgp-10 (P-GlycoProtein related)
- saeg-1 (Suppressor of activated egl-4 protein 1)
- gpa-17 (G Protein, Alpha subunit)
- dlk-1 (Mitogen-activated protein kinase kinase kinase dlk-1)
- mef-2 (MEF2 transcription factor homolog)
- nhr-3 (Nuclear hormone receptor family member nhr-3)
- eff-1 (Protein kinase domain-containing protein)
- lin-2 (Protein lin-2)
- hda-4 (Histone deacetylase 4)
- gbb-1 (G-protein coupled receptors family 3 profile domain-containing protein;Gamma-aminobutyric acid type B receptor subunit 1)
- unc-10 (Rab-3-interacting molecule unc-10)
- ncr-1 (NPC intracellular cholesterol transporter 1 homolog 1)
- F54D1.6 (uncharacterized protein)
- egl-19 (Voltage-dependent L-type calcium channel subunit alpha)
- clip-1 (CAP-Gly domain-containing linker protein 1 homolog)
- tnt-4 (Troponin T, skeletal muscle)
- gon-1 (A disintegrin and metalloproteinase with thrombospondin motifs gon-1;Peptidase M12B domain-containing protein)
- tat-2 (Phospholipid-transporting ATPase)
- sma-9 (Transcription factor sma-9)
- frm-1 (Moesin/ezrin/radixin homolog 1)
- sulp-8 (STAS domain-containing protein)
- uig-1 (PH domain-containing protein;Protein vav)
- twk-18 (TWiK family of potassium channels protein 18)
- mca-2 (Calcium-transporting ATPase)
- kin-29 (Serine/threonine-protein kinase kin-29)
- nep-2 (Neprilysin-2)
- ceh-18 (Homeobox protein ceh-18;POU domain protein)
- sta-2 (Signal transducer and activator of transcription b)
- frm-3 (FYVE, RhoGEF and PH domain-containing protein 6;Moesin/ezrin/radixin homolog 1)
- snf-12 (Sodium-dependent transporter snf-12)
- feh-1 (Amyloid beta A4 precursor protein-binding family B member 2-like;Protein Fe65 homolog)
- gpcp-1 (Putative glycerophosphocholine phosphodiesterase GPCPD1 homolog 1)
- slo-1 (BK channel;Calcium-activated potassium channel slo-1)
- aex-3 (MAP kinase-activating death domain protein)
- unc-9 (Innexin;Innexin unc-9)
- aat-5 (Amino Acid Transporter)
- myo-1 (Myosin-1)
- ras-1 (R-RAS related)
- fbl-1 (Fibulin-1)
- abts-3 (Bicarbonate transporter-like transmembrane domain-containing protein)
- soc-2 (Leucine-rich repeat protein soc-2)
- cccp-1 (CARD domain-containing protein)
- kin-36 (Protein kinase domain-containing protein)
- egl-8 (1-phosphatidylinositol 4,5-bisphosphate phosphodiesterase;1-phosphatidylinositol 4,5-bisphosphate phosphodiesterase beta egl-8;Phosphoinositide phospholipase C)
- che-3 (Cytoplasmic dynein 2 heavy chain 1)
- unc-83 (KASH domain-containing protein;Nuclear migration protein unc-83)
- vab-10 (Calponin-homology (CH) domain-containing protein;GAR domain-containing protein;Microtubule-actin cross-linking factor 1;Nesprin-1;Spectrin beta chain)
- exc-5 (DH domain-containing protein)
- tax-6 (Serine/threonine-protein phosphatase 2B catalytic subunit)
- F21D12.3 (Amino acid transporter transmembrane domain-containing protein)
- ZC190.4 (SAM domain-containing protein)
- avr-15 (Ig-like domain-containing protein;Neurotransmitter-gated ion-channel transmembrane domain-containing protein)

Gene list: negative regulation of cell communication (GO:0010648)
